# Long QT syndrome 2

Organism: Homo sapiens
Source: Enrichr library Rare Diseases AutoRIF Gene Lists
Set type: genes associated with a disease
Resource: https://amp.pharm.mssm.edu/geneshot/

Genes (33):
- CACNA1C (calcium voltage-gated channel subunit alpha1 C)
- NANOG (Nanog homeobox)
- RYR3 (ryanodine receptor 3)
- KCNQ2 (potassium voltage-gated channel subfamily Q member 2)
- HSF1 (heat shock transcription factor 1)
- STUB1 (STIP1 homology and U-box containing protein 1)
- KCNH6 (potassium voltage-gated channel subfamily H member 6)
- KY (kyphoscoliosis peptidase)
- KCNH1 (potassium voltage-gated channel subfamily H member 1)
- ADRB1 (adrenoceptor beta 1)
- KCNH2 (potassium voltage-gated channel subfamily H member 2)
- DNAJB12 (DnaJ heat shock protein family (Hsp40) member B12)
- GIP (gastric inhibitory polypeptide)
- NOS1AP (nitric oxide synthase 1 adaptor protein)
- TCF3 (transcription factor 3)
- ERG (ETS transcription factor ERG)
- HSPBP1 (HSPA (Hsp70) binding protein 1)
- RYR2 (ryanodine receptor 2)
- CA2 (carbonic anhydrase 2)
- NODAL (nodal growth differentiation factor)
- CAV1 (caveolin 1)
- STAR (steroidogenic acute regulatory protein)
- ITCH (itchy E3 ubiquitin protein ligase)
- POU5F1 (POU class 5 homeobox 1)
- KCNQ1 (potassium voltage-gated channel subfamily Q member 1)
- SCN5A (sodium voltage-gated channel alpha subunit 5)
- NAV1 (neuron navigator 1)
- UBC (ubiquitin C)
- HP (haptoglobin)
- ARNT (aryl hydrocarbon receptor nuclear translocator)
- SCD (stearoyl-CoA desaturase)
- GLS (glutaminase)
- RYR1 (ryanodine receptor 1)
